GO term: G-protein beta/gamma-subunit complex binding
Species: Candidozyma auris
Database: Gene Ontology annotations
Description: Binding to a complex of G-protein beta/gamma subunits.
Identifier: GO:0031683
Parent terms: is a protein-containing complex binding
Aspect: molecular function
Evidence codes: IEA electronic annotation

Genes annotated directly: enables, IEA (4):
- B9J08_003972
- GPA2 (guanine nucleotide-binding protein subunit alpha)
- CJI97_002688
- CJI97_004051
